Relations of Homo sapiens DCP1A in curated interaction databases, through Pathway Commons

DCP1A interacts with AASS (BioGRID) [PMID 24778252]; ABRAXAS2 (BioGRID) [PMID 29395067]; AGO1 (BIND/BioGRID/HPRD) [PMID 15937477, 29395067]; AGO2 (BIND/BioGRID/HPRD) [PMID 15937477, 16081698, 29395067]; AGO3 (BioGRID) [PMID 29395067]; AHCY (IntAct) [PMID 28877994]; ALDH18A1 (IntAct/BioGRID) [PMID 26496610]; ALMS1 (BioGRID) [PMID 29395067]; ARHGAP18 (BioGRID) [PMID 35271311]; ATG4B (BioGRID) [PMID 35271311]; ATXN2 (BioGRID) [PMID 24981860]; ATXN2L (BioGRID) [PMID 24981860]; BAG4 (IntAct/BioGRID) [PMID 24778252, 25036637, 26496610, 28514442, 33961781]; BTRC (BioGRID) [PMID 25900982]; CBL (BioGRID) [PMID 29395067]; CBY1 (IntAct/BioGRID) [PMID 27173435]; CCDC59 (IntAct/BioGRID) [PMID 28514442]; CCNF (BioGRID) [PMID 36114006]; CEP192 (BioGRID) [PMID 29395067]; CEP85 (BioGRID) [PMID 29395067]; CFTR (IntAct) [PMID 36012204]; CLEC16A (BioGRID) [PMID 36538041]; CLTA (BioGRID) [PMID 34079125, 35271311]; CLTB (BioGRID) [PMID 35271311]; CLTC (IntAct/BioGRID) [PMID 26496610].
DCP1A interacts with CNOT1 (BioGRID) [PMID 29395067]; CNOT3 (BioGRID) [PMID 29395067]; CNTROB (BioGRID) [PMID 29395067]; CPEB1 (IntAct/BioGRID) [PMID 35140242]; CRK (IntAct/BioGRID) [PMID 31980649]; CRKL (IntAct/BioGRID) [PMID 26496610]; CTTN (IntAct) [PMID 28877994]; CYLD (BioGRID) [PMID 31762063]; DCP1B (IntAct/DIP/BioGRID/HPRD) [PMID 16364915, 19966221, 24778252, 24981860, 25036637, 29395067 and 1 more]; DCP2 (BIND/IntAct/DIP/BioGRID/HPRD) [PMID 12417715, 15231747, 16364915, 19966221, 23085078, 24510189 and 8 more]; DDX17 (IntAct/DIP) [PMID 21876179]; DDX6 (IntAct/DIP/BioGRID/HPRD) [PMID 16364915, 19966221, 24778252, 24981860, 25036637, 26186194 and 5 more]; DUSP18 (IntAct/BioGRID) [PMID 27880917]; EDC3 (IntAct/DIP/BioGRID/HPRD) [PMID 16364915, 19966221, 24778252, 24981860, 25036637, 26186194 and 8 more]; EDC4 (IntAct/DIP/BioGRID/HPRD) [PMID 16364915, 19966221, 24510189, 24778252, 24981860, 25036637 and 5 more]; EGLN3 (BioGRID) [PMID 26972000]; EIF2B4 (BioGRID) [PMID 24778252]; EIF3H (BioGRID) [PMID 32269044]; EIF4E (BioGRID) [PMID 29395067]; EIF4ENIF1 (BioGRID) [PMID 29395067]; ELAVL1 (HPRD) [PMID 16364915]; ESR2 (BioGRID) [PMID 29509190]; FHL2 (IntAct/BioGRID) [PMID 25416956, 31515488, 32296183]; GADD45GIP1 (BioGRID) [PMID 33961781]; GARRE1 (BioGRID) [PMID 29395067].
DCP1A interacts with GRN (BioGRID) [PMID 33961781]; GSK3A (BioGRID) [PMID 36779422]; GSK3B (IntAct/BioGRID) [PMID 29568061, 36779422]; GTPBP1 (BioGRID) [PMID 29395067]; HAX1 (IntAct) [PMID 23164465]; HDAC1 (BioGRID) [PMID 34709266]; HELZ (BioGRID) [PMID 29395067]; HGS (BioGRID) [PMID 29395067]; HNRNPA1 (HPRD) [PMID 16364915]; HNRNPA2B1 (BioGRID) [PMID 35271311]; HSPA1L (BioGRID/HPRD) [PMID 16364915]; IDS (BioGRID) [PMID 33961781]; KANK2 (BioGRID) [PMID 24778252]; KCNK3 (IntAct) [PMID 36012204]; KCTD3 (IntAct/BioGRID) [PMID 27173435]; KDM1A (BioGRID) [PMID 34709266]; KIF13B (IntAct/BioGRID) [PMID 27173435]; LATS1 (BioGRID) [PMID 34079125]; LPP (BioGRID) [PMID 29395067]; LSM12 (BioGRID) [PMID 24981860]; LSM14A (BioGRID) [PMID 24981860, 29395067, 29510985]; LSM14B (BioGRID) [PMID 29395067]; LSM8 (BIND/IntAct/BioGRID/HPRD) [PMID 15231747]; MAP2K1 (IntAct/BioGRID) [PMID 26496610]; MAPK3 (IntAct/BioGRID) [PMID 24722188].
DCP1A interacts with MAPK8 (BioGRID) [PMID 19910486]; MARF1 (IntAct/BioGRID) [PMID 26496610, 29395067]; MEX3B (BioGRID) [PMID 29395067]; MEX3D (HPRD) [PMID 16364915]; MIR15B (BioGRID) [PMID 28431233]; MOV10 (BioGRID) [PMID 29395067]; MYC (BioGRID) [PMID 29467282]; NAA40 (BioGRID) [PMID 33916271]; NAPA (IntAct) [PMID 28877994]; NAPG (IntAct) [PMID 28877994]; NBDY (IntAct) [PMID 27918561]; NSMAF (IntAct/DIP/BioGRID) [PMID 26133670]; NTRK1 (BioGRID) [PMID 25921289]; NUBP2 (BioGRID) [PMID 33961781]; PABPC1 (BioGRID) [PMID 24981860]; PABPC4 (BioGRID) [PMID 24981860]; PALLD (BioGRID) [PMID 29395067]; PATL1 (IntAct/BioGRID) [PMID 20584987, 26496610, 29395067]; PAXIP1 (BioGRID) [PMID 22990118]; PFKM (BioGRID) [PMID 24778252]; PHF21A (BioGRID) [PMID 34709266]; PHGDH (IntAct) [PMID 28877994]; PIM1 (IntAct/BioGRID) [PMID 26186194, 28514442, 33961781]; PLEKHA4 (BioGRID) [PMID 31091453]; PLEKHA7 (IntAct) [PMID 28877994].
DCP1A interacts with PML (BioGRID) [PMID 34795231]; PNLIPRP2 (BioGRID) [PMID 33961781]; PNRC1 (IntAct/BioGRID) [PMID 24778252, 26496610, 30833792]; PNRC2 (BIND/IntAct/DIP/BioGRID) [PMID 15604093, 19150429, 23085078, 24510189, 25416956, 31515488 and 2 more]; PPP1R35 (IntAct/BioGRID) [PMID 26496610]; PPP1R37 (IntAct/BioGRID) [PMID 26496610]; PRKN (BioGRID) [PMID 35256949, 35987950]; PRMT1 (BioGRID) [PMID 29395067]; PSD3 (BioGRID) [PMID 29395067]; PXN (BioGRID) [PMID 34079125]; RAB2A (BioGRID) [PMID 35271311]; RAD52 (IntAct/BioGRID) [PMID 32296183]; RAPH1 (BioGRID) [PMID 29395067]; RC3H2 (BioGRID) [PMID 29395067]; RCCD1 (BioGRID) [PMID 24981860]; RCOR1 (BioGRID) [PMID 34709266]; RIGI (BioGRID) [PMID 32513696]; RITA1 (IntAct/BioGRID) [PMID 25416956, 31515488]; RPN1 (IntAct) [PMID 28877994]; RPRD1B (IntAct) [PMID 28877994]; RPS6KA3 (BioGRID) [PMID 29395067]; RPSA (IntAct) [PMID 28877994]; RPTOR (BioGRID) [PMID 25940091]; RRBP1 (IntAct) [PMID 28877994]; RSPRY1 (IntAct) [PMID 28877994].
DCP1A interacts with SAFB (IntAct) [PMID 28877994]; SAMD4B (BioGRID) [PMID 29395067]; SDC4 (IntAct) [PMID 28877994]; SEC13 (IntAct) [PMID 28877994]; SEC16A (BioGRID) [PMID 29395067]; SEC23A (IntAct) [PMID 28877994]; SEC23B (IntAct) [PMID 28877994]; SEC24C (IntAct) [PMID 28877994]; SEH1L (IntAct) [PMID 28877994]; SEMA7A (IntAct) [PMID 28877994]; SEPHS1 (IntAct) [PMID 28877994]; SEPTIN2 (IntAct) [PMID 28877994]; SEPTIN7 (IntAct) [PMID 28877994]; SERPINH1 (IntAct) [PMID 28877994]; SET (IntAct) [PMID 28877994]; SETD1A (IntAct) [PMID 28877994]; SF1 (IntAct) [PMID 28877994]; SFN (IntAct/BioGRID) [PMID 36931259]; SFPQ (IntAct) [PMID 28877994]; SGF29 (IntAct) [PMID 28877994]; SGTA (IntAct) [PMID 28877994]; SH3GL1 (IntAct) [PMID 28877994]; SH3KBP1 (IntAct) [PMID 28877994]; SHKBP1 (IntAct) [PMID 28877994]; SIPA1L3 (IntAct) [PMID 28877994].
DCP1A interacts with SLBP (IntAct) [PMID 28877994]; SMAD4 (BIND/IntAct/BioGRID/HPRD) [PMID 11836524, 15231748, 25609649, 27107012, 31467278]; SMG5 (BioGRID) [PMID 29395067]; SMG7 (BioGRID) [PMID 29395067]; SMN1 (IntAct) [PMID 28877994]; SMN2 (IntAct) [PMID 28877994]; SMTN (IntAct) [PMID 28877994]; SNCA (IntAct/BioGRID) [PMID 31980649]; SNRNP70 (IntAct) [PMID 28877994]; SNW1 (IntAct) [PMID 28877994]; SNX9 (IntAct) [PMID 28877994]; SORBS1 (IntAct) [PMID 28877994]; SORBS2 (IntAct) [PMID 28877994]; SPINT1 (IntAct) [PMID 28877994]; SPTAN1 (IntAct) [PMID 28877994]; SPTBN1 (IntAct) [PMID 28877994]; SQSTM1 (IntAct) [PMID 28877994]; SRC (IntAct) [PMID 28877994]; SRRM2 (IntAct) [PMID 28877994]; SRRT (IntAct) [PMID 28877994]; SSR1 (IntAct) [PMID 28877994]; STIL (BioGRID) [PMID 29395067]; STOML2 (IntAct) [PMID 28877994]; STON2 (IntAct) [PMID 28877994]; TAF1 (BIND) [PMID 12808131].
DCP1A interacts with TBK1 (BioGRID) [PMID 29395067]; TBX3 (IntAct/BioGRID) [PMID 26496610]; TIA1 (IntAct) [PMID 20412057, 24965446]; TIPARP (BioGRID) [PMID 35439318]; TNIP2 (BioGRID) [PMID 27609421]; TNRC6A (BioGRID) [PMID 29395067]; TNRC6B (BioGRID) [PMID 29395067]; TNRC6C (BioGRID) [PMID 29395067]; TOP2A (BioGRID) [PMID 35271311]; TP53 (BioGRID) [PMID 32807901]; TRAF6 (BioGRID) [PMID 27315556]; TRIM24 (BioGRID) [PMID 35803934]; TRIM25 (BioGRID) [PMID 29117863]; TRIM33 (BioGRID) [PMID 36261009]; TRIM67 (BioGRID) [PMID 36215168]; TRIM71 (BioGRID) [PMID 31732746]; TRIP13 (BioGRID) [PMID 24778252]; TRMT6 (IntAct/BioGRID) [PMID 26496610]; TSG101 (BioGRID) [PMID 29395067]; TTF2 (BIND/IntAct/BioGRID/HPRD) [PMID 12927788]; TUT4 (BioGRID) [PMID 29395067]; UBE2L6 (BioGRID) [PMID 27684187]; UPF1 (IntAct/BioGRID/HPRD) [PMID 12417715, 16364915, 18423202, 19150429]; UPF2 (HPRD) [PMID 12417715]; UPF3A (HPRD) [PMID 12417715].
DCP1A interacts with UPF3B (HPRD) [PMID 12417715]; USP4 (IntAct/BioGRID) [PMID 19615732]; XPO1 (BioGRID) [PMID 26673895]; XRN1 (BIND/IntAct/BioGRID) [PMID 15231747, 16364915, 27315556, 29395067]; YARS1 (BioGRID) [PMID 29395067]; YTHDF2 (BioGRID) [PMID 29395067]; YTHDF3 (BioGRID) [PMID 29395067]; YWHAB (IntAct/BioGRID) [PMID 35271311, 36931259]; YWHAE (IntAct/BioGRID) [PMID 35271311, 36931259]; YWHAG (IntAct/BioGRID/HPRD) [PMID 15324660, 28514442, 33961781, 35271311, 36931259]; YWHAH (IntAct/BioGRID) [PMID 28514442, 35271311, 36931259]; YWHAQ (IntAct/BioGRID) [PMID 36931259]; YWHAZ (IntAct/BioGRID) [PMID 15161933, 35271311, 36931259]; ZBTB21 (IntAct/BioGRID) [PMID 27173435]; ZC3HAV1 (IntAct/DIP/BioGRID) [PMID 21876179, 29395067]; ZFP36 (IntAct/BioGRID/HPRD) [PMID 16364915, 29395067]; ZYX (BioGRID) [PMID 34079125].
DCP1A is in a complex with DCP2 (IntAct/CORUM) [PMID 12417715, 14681455, 16364915, 24510189, 34827671]; DDX6 (IntAct/CORUM) [PMID 14681455, 16364915, 24510189, 34827671]; EDC3 (IntAct/CORUM) [PMID 14681455, 16364915, 24510189, 34827671]; EDC4 (IntAct/CORUM) [PMID 14681455, 16364915, 24510189, 34827671]; NR3C1 (CORUM) [PMID 25775514]; PNRC2 (CORUM) [PMID 25775514]; UPF1 (CORUM) [PMID 25775514]; XRN1 (IntAct) [PMID 14681455, 24510189, 34827671].